# NAA25

Organism: Homo sapiens
Source: miEAA, miRTarBase mature

microRNAs (35):
hsa-let-7b-5p hsa-miR-1236-3p hsa-miR-1277-5p hsa-miR-155-5p hsa-miR-15a-5p hsa-miR-15b-5p hsa-miR-16-5p hsa-miR-190a-3p hsa-miR-195-5p hsa-miR-223-5p hsa-miR-30b-5p hsa-miR-3122 hsa-miR-3140-3p hsa-miR-3908 hsa-miR-3913-5p hsa-miR-3924 hsa-miR-424-5p hsa-miR-4506 hsa-miR-450a-1-3p hsa-miR-4753-3p hsa-miR-497-5p hsa-miR-5002-5p hsa-miR-5011-5p hsa-miR-511-3p hsa-miR-552-5p
hsa-miR-5571-5p hsa-miR-6507-5p hsa-miR-6513-5p hsa-miR-6515-3p hsa-miR-6516-3p hsa-miR-6716-5p hsa-miR-6809-3p hsa-miR-6838-5p hsa-miR-887-5p hsa-miR-92a-3p
